parturition
Macaca mulatta, Gene Ontology annotations

The reproductive process in which the parent is separated from its offspring either by giving birth to live young or by laying eggs.

Identifier: GO:0007567
Synonyms: giving birth
Parent terms: is a multi-organism reproductive process; is a multi-multicellular organism process
Child terms with annotated genes: fetal process involved in parturition (1)
Aspect: biological process
Evidence codes: IEA electronic annotation; ISS sequence or structural similarity

Genes annotated directly (1):
- HPGD (15-hydroxyprostaglandin dehydrogenase): involved in, IEA; ISS

Further genes annotated to more specific terms (1):
OXTR
